Structure: P8.p hermaphrodite
Species: Caenorhabditis elegans
Database: Alliance of Genome Resources curated wild-type expression
Identifier: WBbt:0008133
Parent terms: is a P8.p; is a vulval precursor cell

Genes expressed here (63):
- acds-10 (Acyl-CoA dehydrogenase family member 11): (Nematoda Life Stage, in situ reporter) PMID:16239437
- alg-1 (Protein argonaute-1): (Nematoda Life Stage, in situ reporter) PMID:19627982
- alx-1 (Apoptosis-linked gene 2-interacting protein X 1): (Nematoda Life Stage, in situ reporter) PMID:16236769
- apr-1 (Adenomatous polyposis coli protein;Adenomatous polyposis coli protein-related protein 1): (Nematoda Life Stage, immunohistochemistry) PMID:10766743
- atg-4.1 (Cysteine protease atg-4.1): (Nematoda Life Stage, in situ reporter) PMID:17244357
- bar-1 (Beta-catenin/armadillo-related protein 1): (Nematoda Life Stage, immunohistochemistry) PMID:9716532
- ceh-20 (Homeobox protein ceh-20): (Nematoda Life Stage, in situ reporter) PMID:15750187; (Nematoda Life Stage, in situ reporter) PMID:19643105; 1 more
- chw-1 (CHp/Wrch Rho-like protein homolog): (L3 larva Ce, in situ reporter) PMID:26208319; (L4 larva Ce, in situ reporter) PMID:26208319
- cki-1 (Cyclin-dependent kinase inhibitor 1): (Nematoda Life Stage, in situ reporter) PMID:17251264; (Nematoda Life Stage, in situ reporter) PMID:9716524
- cki-2 (Cyclin-dependent kinase inhibitor domain-containing protein): (Nematoda Life Stage, in situ reporter) PMID:19597327
- dab-1 (PID domain-containing protein): (Nematoda Life Stage, in situ reporter) PMID:14630941
- daf-12 (Nuclear hormone receptor HR3;Nuclear hormone receptor family member daf-12): (Nematoda Life Stage, in situ reporter) PMID:10859169
- ddb-1 (DNA damage-binding protein 1): (Nematoda Life Stage, in situ reporter) PMID:17145765
- dpl-1 (Transcription factor dpl-1): (Nematoda Life Stage, immunohistochemistry) PMID:11463372
- dpy-22 (Mediator of RNA polymerase II transcription subunit 12): (Nematoda Life Stage, in situ reporter) PMID:12441291
- ect-2 (Protein ECT2): (Nematoda Life Stage, in situ reporter) PMID:16170304
- egl-18 (Putative transcription factor egl-18): (Nematoda Life Stage, in situ reporter) PMID:12399309
- eor-1 (C2H2-type domain-containing protein;Zinc finger protein): (Nematoda Life Stage, in situ reporter) PMID:12130541
- eor-2 (EOR-2): (Nematoda Life Stage, in situ reporter) PMID:12130541
- eps-8 (SAM domain-containing protein;SH3 domain-containing protein): (Nematoda Life Stage, in situ reporter) PMID:16688213
- evl-20 (ADP-ribosylation factor-like protein 2): (Nematoda Life Stage, in situ reporter) PMID:12015966
- gon-14 (HAT C-terminal dimerization domain-containing protein): (Nematoda Life Stage, in situ reporter) PMID:16322520
- lag-2 (Protein lag-2): (Nematoda Life Stage, in situ reporter) PMID:14960273
- let-23 (Receptor tyrosine-protein kinase let-23;receptor protein-tyrosine kinase): (Nematoda Life Stage, immunohistochemistry) PMID:10359617; (Nematoda Life Stage, in situ reporter) PMID:8612272
- let-418 (Protein let-418): (Nematoda Life Stage, in situ reporter) PMID:11076750
- let-502 (Rho-associated protein kinase let-502): (Nematoda Life Stage, in situ reporter) PMID:22975323
- let-60 (Ras protein let-60): (Nematoda Life Stage, in situ reporter) PMID:9533963
- let-765 (Protein strawberry notch homolog): (Nematoda Life Stage, in situ reporter) PMID:20230814
- lin-12 (lin-12/Notch intracellular domain): (Nematoda Life Stage, in situ reporter) PMID:9671583; (Nematoda Life Stage, in situ reporter) PMID:23305862; 1 more
- lin-14 (Protein lin-14): (Nematoda Life Stage, immunohistochemistry) PMID:2922060; (Nematoda Life Stage, immunohistochemistry) PMID:1916265
- lin-25 (Protein lin-25): (Nematoda Life Stage, immunohistochemistry) PMID:9806929
- lin-31 (Protein lin-31): (Nematoda Life Stage, immunohistochemistry) PMID:9604932; (Nematoda Life Stage, immunohistochemistry) PMID:11102360
- lin-35 (Retinoblastoma-like protein homolog lin-35): (Nematoda Life Stage, immunohistochemistry) PMID:9875852
- lin-36 (Protein lin-36): (Nematoda Life Stage, in situ reporter) PMID:10393123
- lin-39 (Homeobox protein lin-39): (Nematoda Life Stage, in situ reporter) PMID:16412617; (Nematoda Life Stage, in situ reporter) PMID:8101474; 2 more
- lin-53 (putative histone-binding protein lin-53): (Nematoda Life Stage, in situ reporter) PMID:9875852
- lip-1 (Dual specificity protein phosphatase lip-1): (Nematoda Life Stage, in situ reporter) PMID:11161219
- mab-5 (Homeobox protein mab-5): (Nematoda Life Stage, immunohistochemistry) PMID:8103754
- mir-84 (ncRNA): (Nematoda Life Stage, in situ reporter) PMID:15766527
- nhr-25 (Nuclear hormone receptor family member nhr-25): (Nematoda Life Stage, in situ reporter) PMID:15314147
- osm-11 (Notch ligand osm-11): (Nematoda Life Stage, immunohistochemistry) PMID:18700817; (Nematoda Life Stage, in situ reporter) PMID:18700817
- plx-1 (Sema domain-containing protein): (Nematoda Life Stage, in situ reporter) PMID:15936335; (Nematoda Life Stage, in situ reporter) PMID:11959816
- pry-1 (Axin-like protein pry-1): (Nematoda Life Stage, in situ reporter) PMID:12023307
- puf-8 (PUM-HD domain-containing protein): (Nematoda Life Stage, in situ reporter) PMID:16908630
- ref-2 (Zinc finger transcription factor ref-2): (Nematoda Life Stage, immunohistochemistry) PMID:12091304
- sel-1 (S5 DRBM domain-containing protein): (Nematoda Life Stage, immunohistochemistry) PMID:9043078
- sel-2 (Putative neurobeachin homolog): (Nematoda Life Stage, in situ reporter) PMID:17215302
- sel-8 (Protein lag-3): (Nematoda Life Stage, in situ reporter) PMID:10884418
- sem-4 (Spalt-like protein sem-4): (Nematoda Life Stage, in situ reporter) PMID:10926783
- sem-5 (Sex muscle abnormal protein 5): (Nematoda Life Stage, in situ reporter) PMID:16495308
- set-1 (Histone-lysine N-methyltransferase set-1;SET domain-containing protein): (Nematoda Life Stage, in situ reporter) PMID:12119097
- set-16 (PHD-type domain-containing protein): (Nematoda Life Stage, in situ reporter) PMID:20188723
- set-2 (Histone-lysine N-methyltransferase set-2): (Nematoda Life Stage, in situ reporter) PMID:20188723; (Nematoda Life Stage, in situ reporter) PMID:17967446
- smo-1 (Small ubiquitin-related modifier): (Nematoda Life Stage, in situ reporter) PMID:15466489
- smp-1 (Sema domain-containing protein;Semaphorin-1A): (Nematoda Life Stage, in situ reporter) PMID:15936335
- sop-3 (Mediator complex subunit 1;Mediator of RNA polymerase II transcription subunit 1.1): (Nematoda Life Stage, in situ reporter) PMID:11171401
- sur-2 (Mediator of RNA polymerase II transcription subunit 23): (Nematoda Life Stage, in situ reporter) PMID:7557379
- sur-5 (Acetoacetyl-CoA synthetase): (Nematoda Life Stage, in situ reporter) PMID:9671465
- trr-1 (Transcription-associated protein 1): (Nematoda Life Stage, immunohistochemistry) PMID:15068795
- unc-62 (Homeobox protein unc-62): (Nematoda Life Stage, in situ reporter) PMID:19643105; (Nematoda Life Stage, in situ reporter) PMID:17244357
- vav-1 (Protein vav;Protein vav-1): (Nematoda Life Stage, in situ reporter) PMID:16239437
- vrk-1 (Serine/threonine-protein kinase VRK1): (Nematoda Life Stage, in situ reporter) PMID:19679119
- wdr-5.1 (WD repeat-containing protein wdr-5.1): (Nematoda Life Stage, in situ reporter) PMID:17967446
